GO term: magnesium ion homeostasis
Species: Saccharomyces cerevisiae S288C
Database: Gene Ontology annotations
Description: Any process involved in the maintenance of an internal steady state of magnesium ions within an organism or cell.
Identifier: GO:0010960
Parent terms: is a monoatomic cation homeostasis; is a inorganic ion homeostasis
Child terms with annotated genes: intracellular magnesium ion homeostasis (4)
Aspect: biological process
Evidence codes: IEA electronic annotation

Genes annotated directly (1):
- MAM3 (Mam3p): involved in, IEA

Further genes annotated to more specific terms (3):
MNR2 ALR1 ALR2
